# autosomal dominant intellectual developmental disorder 31

Organism: Mus musculus
Source: Alliance of Genome Resources disease annotations
Evidence codes: IEA electronic annotation

An autosomal dominant intellectual developmental disorder that has material basis in an autosomal dominant mutation of the PURA gene on chromosome 5q31.3.

Associated genes (1):
- Pura (purine rich element binding protein A): implicated via orthology, IEA based on PURA (Hsa)

Identifier: DOID:0070061
Synonyms: autosomal dominant mental retardation 31; autosomal dominant non-syndromic intellectual disability 31; GLOBAL DEVELOPMENTAL DELAY-VISUAL ANOMALIES-PROGRESSIVE CEREBELLAR ATROPHY-TRUNCAL HYPOTONIA SYNDROME; MRD31; NEDRIHF; neurodevelopmental disorder with neonatal respiratory insufficiency, hypotonia, and feeding difficulties
Parent terms: is a autosomal dominant intellectual developmental disorder
